# FOS (part 1 of 4)

Organism: Homo sapiens
Source: Harmonizome dataset ENCODE Transcription Factor Targets
Set type: transcription factor
Association: target gene-transcription factor associations by binding of transcription factor near transcription start site of gene
Measurement: transcription factor DNA-binding by ChIP-seq

FBJ murine osteosarcoma viral oncogene homolog. The Fos gene family consists of 4 members: FOS, FOSB, FOSL1, and FOSL2. These genes encode leucine zipper proteins that can dimerize with proteins of the JUN family, thereby forming the transcription factor complex AP-1. As such, the FOS proteins have been implicated as regulators of cell proliferation, differentiation, and transformation. In some cases, expression of the FOS gene has also been associated with apoptotic cell death. [provided by RefSeq, Jul 2008] (NCBI Entrez Gene Database, 2353)

Genes (10900):
CHAF1B, B4GALT2, SMAP1, HMGCS2, ENY2, SPC25, AOC2, CYP20A1, GJB2, AKTIP, CEP170B, FFAR3, ARL4A, SH3GL1, CCDC149, SNRPC, CACUL1, MRPS30, SRSF11, SAR1B, CREBBP, OGFOD2, SEM1, MIR4500, PSMC3,
YWHAH-AS1, FTH1, MID1IP1, POGK, PLIN1, NOXA1, DNAJC8, SNORD25, H2BC18, SBF1P1, SLEAR, MIR3661, HPS4, MAGI1, MICAL2, SNORA70E, ORC6, RALGPS2, NFYB, CENPS-CORT, LOC647323, PARD6B, RIT1, MIR3649, CMTR2,
DDX56, MYBBP1A, ARPP19, FAM171B, SEMA4A, SPTY2D1, NUP210L, ADORA1, SNED1, SNRPG, MIR3917, ANKRD1, SNORD44, SNCB, CSNK2A1, RPL9, BTRC, OAS3, LOC730668, CEP135, PHF11, SARS1, IER3IP1, RTEL1, SNORD114-2,
OGFOD1, ID3, DSP, ALG2, SRCAP, FBXO46, NEK6, PKP2, EVC, PHF3, BRWD1, NSA2, GOLIM4, CCND3, LRATD2, MICALL1, CSNK1D, PWWP2A, PEX5, RFK, SCFD1, LCP2, H2BC13, ATP5MG, P2RX6P,
SPCS2, NDUFV1, ST7-AS2, AP3D1, BCAT2, MIR30C1, GASK1A, POLR2K, LCA5, NDUFV2, SLC13A5, CTTN, NFU1, BFAR, ADGRF1, S100A9, MIR3652, SNX15, POLR3G, LARP4, CHIC2, PNRC2, SNHG32, BRI3, NUSAP1,
LOC100133315, SND1, CWF19L1, PATL1, AP3S1, GARIN5A, SMC3, DMAP1, SLIRP, HS2ST1, BBS4, MIR1292, RDH10, AADACL3, SIK3, IGBP1, DNAAF1, FNBP1L, GATAD2B, MIR4435-1, MXD3, DDX11L2, CDCA2, CRYL1, LRRC41,
FOXQ1, GLS2, METTL6, PLXNA2, MAP3K4, SRSF8, MYOF, ADIPOR1, CLASP2, MDN1, SPINK13, HDAC8, OR56B1, CA11, PSMC2, SNAPC5, PUS3, KLHL38, OPRPN, SNORD42B, CYB5B, DENND3, GLYCTK, SPTAN1, PLA2G2E,
BAHCC1, EPRS1, ANTXR1, SLC30A7, CALML3, MORC3, DPY19L4, MIR4757, NUP62, MIOS, MIR3667HG, POMK, PLEKHH1, MCUB, ERCC6, FITM2, RSBN1L, RPL23AP7, DEGS2, H2BC10, CDH1, RCAN1, LOC728084, MARCHF8, GLIS3,
SSX2IP, CCL2, GOLGA1, RNF152, HIC1, EPAS1, ARHGAP12, EFNB3, NANOG, SLC4A11, GSN, CEP15, SH3YL1, DGKB, MAP2K1, LYL1, SPX, SNORD114-16, MAVS, ANAPC15, MLST8, POLA2, ENOSF1, PTRH1, PLOD3,
NCOR1, FOXM1, PELP1, PHB1, NCAPH, AMOTL1, SMPDL3B, CD63, DRAXIN, NDST3, BTBD19, ATF6, NFE2, POM121, SLC9A8, NR2C1, SCN9A, PACS2, MIR2117, SLC7A5P1, MIR570, IPO9, DNAJB6, LCNL1, SCARF1,
PSMA6, P4HB, PSORS1C2, MAGED1, NAA40, A2ML1, NANP, GSTP1, ASPM, CCDC180, SMCO2, SNX29, SNRPD3, NOS3, RPLP0P2, C6orf120, PKD1L1, MIR26A1, KDM2B, MARVELD1, CDT1, RARA, ATP6V0C, FIRRM, CCR4,
NHSL3, P3H3, RALB, ATP5MF-PTCD1, MEDAG, FAM201A, KLF3, SH3RF3, LOC729506, CDC42BPB, C11orf58, CNOT8, FOXA1, PURB, RIN3, HPS5, LINC01555, FAM86HP, SAMD9, ANKRD18A, ACADM, BOP1, HAL, MARK3, ATP6V1E1,
SRGAP3, RFFL, CDCA7, FAM89B, CARD19, CYP4F3, RAB29, MIR935, RTL10, MYO1B, INPPL1, MGRN1, CAVIN2, C15orf40, CCDC102B, APC2, DPH6, MIR564, FNBP4, PCYOX1, BTAF1, MIR200C, LCE1E, OPRD1, MIR185,
SLC9A9, NPS, FAM3D, SCARNA27, MEF2A, AGAP1, ERVK13-1, MAPKAPK2, LOC143666, CDC14A, MIR4758, CAMKMT, OR6C70, CCDC198, MIR4756, RPS7, PLEKHG5, FMR1, MRPL37, IKBIP, NEXN, SPANXN3, NQO2, ARHGEF40, SNORD72,
CDK5R2, MIR4754, NFKBIB, RANBP1, REX1BD, SRPK1, SNX13, MEP1A, SNORD111, MTFP1, DKK2, DHDH, ZNG1C, PLCXD2, RNFT2, MIR3610, PRKAB1, EPGN, GCN1, CCDC174, HYI, SEC61G, EXOSC8, PJA2, STC2,
FAM222B, IAH1, ALOXE3, CYB5R4, ARSJ, ATP5PD, GRHPR, MUS81, KDELR2, ACER2, HSPA4, CIB4, BAGE2, IMPDH1, BRD10, KDM5A, GADD45A, CRYM, GLRX, SH3PXD2B, MIR3941, ARPC4-TTLL3, RAB5B, PIN4, KRT15,
ASL, PAEP, LRRC14, MTERF4, CLTA, ESRP1, GPR17, MIS18BP1, ARHGEF17, MEIG1, PINX1, PARL, FOSL2, CDKN2C, IFFO1, GPX8, CCDC51, RCN1, CNDP2, DAZAP1, LSM3, CSGALNACT1, MPDU1, PIP4K2C, GBP1,
ITGB2, CKAP2L, BRD3OS, ADAP2, EIF1AX, MYO1G, LIN7C, SELENOW, CBL, KATNA1, ARID3A, HACE1, ACSS1, MIR148A, CFAP184, CDK5, CARD17P, CRIPT, ABLIM2, LOC100134868, ANKRD28, FZR1, DMBT1, ORMDL3, PRKCG,
SNHG11, EEF1E1-BLOC1S5, H2BC21, LOC285626, DUSP8, N4BP1, AIFM1, MICOS10-NBL1, ANKS3, RNFT1, CEP128, SSU72, RHOT2, BRCA1, LOC148413, ODF2L, RSKR, GUCD1, MT1A, EBI3, BORCS8, DNASE1L1, COPG2, LUC7L2, CAPS2,
ABRAXAS2, VEGFD, ITPR2, ART4, IL20RA, MYO16, INSIG2, RBBP4, FZD3, MIR659, ABCA17P, SNORA67, NAT9, RPLP0, MIR1246, DKFZP434A062, PRPF38A, KIF1B, CTIF, ADGRL4, PROP1, PFKL, NFKB2, PRDM15, HARS2,
EAPP, BMP6, SLC12A7, HS3ST5, NAGK, ITPKC, SF3B2, EPS8, IFITM3, PPIL3, PPP3CB, IRF2BPL, SNORD114-21, SHROOM4, CCNG1, SNW1, MAPK7, EFCAB11, KRTAP10-2, DLGAP3, GORAB, EIF5B, LMO2, STAG3, LOC100506801,
ACP3, RNF181, MCAM, SLC24A5, NEK5, FCHO1, SRM, DAAM1, OLA1, RPS6KB1, COBLL1, POP7, ALDOC, CLCN7, PLAC8, SLC2A6, DVL2, MIR3921, MIR3190, H2AC19, KIAA1328, CRADD, OSBPL8, SLC39A14, SLC16A1,
SPRY3, ABHD10, CMTM1, CRTAP, DNAJC9-AS1, RRP9, LOC284009, ARGLU1, MRPL36, ACTR3B, ODC1, HOXB9, POC1B-GALNT4, RAB17, KIAA1586, PET117, ABCA13, HOATZ, EML3, AGTPBP1, IDH2, DTNB, SLC4A1AP, NAV3, NIBAN1,
AKR1C3, SNX17, NAPG, HKDC1, KLF4, RPS6KA1, KAT7, HNRNPD, C5orf46, NEDD8-MDP1, PRSS8, APIP, SEMA3C, IP6K1, NFATC2, EPHB4, NCAPD2, DGCR6L, DFFB, PRUNE2, ADPRS, HMOX2, EMC3, GPLD1, H1-5,
OLMALINC, GGA2, KNTC1, PDCD4, C1orf53, NFXL1, NOP53, LOC145474, FAM221B, PSMA2, CAND1, SMPD2, CHP1, CEBPG, RPS3A, L3HYPDH, COL21A1, MRPL14, NDUFS2, NACC1, LRFN2, KY, PAN3, HMGN1, OTUB2,
ATL3, SCGB2A2, CFAP96, LOC440700, CPNE3, NRGN, CRELD1, DHX32, GSTA3, PPP2R5D, MIR626, DUS2, NHSL1-AS1, CASP9, PRPF19, POLR3K, LOC100130451, FBXW7, HDHD5, HERC3, PRCD, BOC, GCSH, SPAST, ITGB3BP,
LYG2, CYP3A43, SEPTIN6, LSM10, METTL8, MIR1471, SRD5A1, MIA3, SFTPA1, DPH7, INO80, LRP1, SALL4, PRCP, CHRNA5, CPB2, SPANXN1, SHLD2, IKBKG, GTF2E1, SEC14L1, H2AJ, PAPOLG, MRS2, IFITM1,
ADAMTS9-AS2, GSPT1, RIGI, ERGIC3, MIR4712, MRGPRX4, PLA2G6, HAUS5, PPM1M, RHBDD1, FAM20B, ACE2, MIR4744, KPNA7, ACYP2, MDM2, ENDOU, S100A3, LOC100505478, CRAT, ANAPC11, GIMAP6, SCNN1D, RALGAPA1, SAV1,
RNMT, RFC2, RXFP4, ST3GAL1, BRD7, ITGA10, SNHG4, RNF149, AZGP1, JADE2, SHROOM3, MRPL17, THAP12, PLA2G4E, E2F8, RPS3, CLCN6, SAMD10, DUSP10, IPMK, RRN3, RAF1, C20orf202, NAP1L1, SLC35F2,
DPP9, RNF32, NUAK1, MIRLET7A2, DUSP2, MIR4258, SERTAD4, ITGB8, CCDC13, OPN1SW, MRPS15, RBM15, MRPL44, MED9, AKAP5, SEL1L3, APOL6, FKBP3, FMNL3, NR1H3, DFFA, LOC728175, SLITRK6, GPD2, IFNAR2,
MAFK, CAPN10, NUDT5, ATR, ATL1, ERO1B, GAS2L3, SMIM29, ERI3, MIR4751, FAM86B1, SH2D4A, MOCOS, PAK4, KBTBD7, KRT3, FAM177B, GTF2IRD1, RGL2, CEP112, EN2, PTPA, MIR3605, LRG1, HACL1,
HMGXB4, STAG1, SDHA, LCLAT1, SPACA9, HAVCR1, STAU1, PIK3C2G, TMEM272, DOP1A, MGAT5B, RCN3, ECT2, SCARNA17, COPB1, INSC, B4GALT5, OPN5, HELB, PEX6, CUL4A, SACK1E, NRXN2, CELSR1, CLVS1,
LOC646626, REPIN1, WASHC2A, INSIG1, INTS3, ADGRL2, SPAG5, COQ8B, SNORD104, BFSP1, C10orf90, PJA1, PRSS30P, LEO1, CSF1R, ARAP2, DCTN1, RASSF6, KMT2A, CYTIP, DNAAF6, CRBN, MCC, LIF, C5AR2,
ADAD2, MIR212, JCAD, CEP20, SLC43A2, C14orf119, PEX11B, GMPPA, DDI2, CIAO2A, ATP6V1B2, FCAR, NOP16, MGA, CIP2A, ABCA15P, KDELR3, CLDN20, DACT2, CENPK, ARL1, LOC285000, OR5B2, BARX2, CRLF2,
NNAT, MYCT1, MAPK8, C6orf89, MIR4698, SEC62, SERTAD3, RPL13AP5, SNORD114-6, CDK9, LRRC37A3, RAD51B, SNX33, LRCH4, PSMG3, EFHC1, HCG25, MECP2, LOC153684, OXSR1, EHD4, MAP2K6, RBM12, SENP7, INPP5J,
MAP1LC3B, SPINK5, RAB11FIP1, LINC01547, EIF5A2, SHC3, NAALADL2, KLHL5, GTF3A, MYADM, SNRPD2, RPL28, ANKRD34A, BICC1, MRPS24, DNAI7, PSME3IP1, GPR176, AKT1S1, FUT2BP, MYBPH, HMGB2, KIF22, LRRC1, N4BP2L1,
LINC00347, DPH5, RHOBTB2, CDKN1A, MAP3K12, AGPAT5, MGC72080, C11orf16, AKT2, MLLT6, PAM16, BTC, ENGASE, MIR3157, RIPK4, MIR3128, CBX5, DCAF4, PPP1R35, RASSF5, CLPB, IRX4, C12orf71, ALG1, ABCB1,
IDUA, SSH3, RUNDC3A, ARFIP2, SLC6A14, ITPR1, CHURC1, MINK1, ARL15, ST3GAL5, SERPINB3, CEP295, PLSCR5, LOC646862, GIPC1, LOC100505718, KLF11, RPS19BP1, KLHDC7A, PATE2, MAPK1IP1L, PSMD8, RFX2, PRDM10, ABCB6,
CBX1, ACACA, RABAC1, MT2A, CCNJ, POLD4, SEC61A1, BLZF1, DENND6A, KANSL2, KRTAP2-1, SNORD114-10, ALG11, MAP7, SLC25A32, CCDC34, NDUFAF4, OGT, SPSB2, CFAP69, ATG7, SEMA3A, MTMR2, KIAA0753, KATNBL1,
ASPN, SSC5D, ACSS2, IFT27, GPHN, CIRSR, PHF1, GAPVD1, MED21, BCO2, ELP2, ATAD2, TSLIG3A, MED24, RNF112, SLC17A5, BCL9L, ESYT1, CARD6, CMTR1, ANGPT1, CNTNAP3B, EPN1, LOC400927, GSR,
MED20, NFATC1, MYL6, NGFR, HINFP, LOC100289511, CCDC15, HECTD2, NUBP1, PTPRE, ZNF875, CTU2, C19orf33, NEO1, PSTPIP2, RFXAP, SPRYD7, CDK5RAP1, LIMK1, LOC93622, ADNP2, MIR1272, SLC25A21, GEMIN7, RPP38,
LOC643733, PHKG2, PCTP, PPCS, SPAG9, FOXJ1, IL12A, MDP1, CAVIN1, GEN1, PPP1R8, SEC23IP, CXCR1, CNOT11, RNASE10, LINC01630, REG1CP, SLC7A5, LGALSL, ALCAM, SEMA4B, NUS1, RNF32-DT, PGCKA1, CEMP1,
DCTN3, RRP15, NIPAL2, MVD, BCL7C, MGST2, SLC35G2, ATN1, GTPBP4, RABGAP1L, HTATIP2, ARTN, EIF2B3, H3-3B, OFD1, PSMD10, ADGRD2, CCDC110, MSTO2P, PTK7, DUSP7, H4C13, SLC30A9, HIPK1, SPTLC1,
PCYT2, PABPN1, RNF103-CHMP3, FNIP1, EIF4B, PATZ1, EFNB1, IL11RA, RPS8, GMFB, ISCA1, KITLG, CIRBP-AS1, FRAT1, SSMEM1, ADD3, PCNX2, PGC, H2AC20, EFR3B, SRBD1, DUSP1, NPFF, ADAM17, C9orf72,
VPS50, BRF2, EBLN2, SAPCD2, RNF38, RPL18, GUSB, LCE3D, DRC10, SSR2, COXFA4L2, SERPINH1, PACRG, PRORSD1P, OSBPL2, FLVCR1, NBEAL1, KCTD10, MIRLET7G, LOC100270804, MAD2L1, GPNMB, PIEZO1, LTAP1, PUS1,
IFI6, SNTB1, NDUFS5, CXCL1, C8orf58, AGTRAP, SLC18A1, MSX1, PIGN, LOC100505666, PDCD11, EDN2, PPP3CC, LRP5, DOCK5, HNRNPUL2, LMF2, LEF1, RAPGEF6, LOX, FARP1, LYPD3, ELF1, RPS6, KCTD19,
LINC00111, CAMP, DEDD2, NOC4L, DRP2, RBBP6, ARID5B, EIF2A, CHMP4B, LBX2, ERLN, MAPKAPK5, GNPNAT1, GFOD2, FRA10AC1, KLHL18, CCNE2, DUSP3, SPEN-AS1, HSD17B2, MARK2P9, PPP1R14C, PSAT1, SAFB2, GPR107,
FAN1, MIR4515, MAST2, GGCX, SNF8, HDIP1, BICRA, RAD23A, PPIB, INTS13, LOC100507140, KRABD3, PALMD, LSM14B, COLEC10, SCARNA1, ATP1A1-AS1, PDLIM7, HPX, ISG15, HIF1AN, MICU1, PSMB6, JAZF1-AS1, MS4A14,
FRMD4A, HEATR1, GTSE1-DT, GDAP2, NPHP1, DYNC1LI1, FAM177A1, SLC5A6, PML, GPR3, ARC, ARB2A, MED27, ACTA2, DALRD3, OR12D2, MCM7, BTD, CLASP1, LOC100128076, ANKRD13B, MIR1470, MYORG, MAT2A, ANGEL1,
MEIOB, DNAJC27-AS1, XTBD1, FAM86DP, PRMT3, PTCD2, SNRNP48, PIKFYVE, HSPB8, PTPRF, RNF5P1, DDX18, POLL, RRP36, CYP2R1, GSS, MSL3, ARF3, LANCL1, PPP6C, FAXC, ICE1, BMPR1B, SCRN3, CNOT1,
FNDC3B, C1QTNF1, EFCAB7, RUNX2, HSD17B6, SNCG, CMSS1, CDH6, GHRL, LOC100131655, MND1, CLNK, PSMD4, GRPEL1, RAB34, GAN, C1GALT1, IQCN, ABT1, RSAD2, FIMP1, MIGA2, ATF2, SNORD114-23, ALKBH3,
H2BC17, NMT1, BOLA1, MIR141, PRNT, IER3, RTL9, SEMA5B, RHOBTB3, CARD9, PDGFRL, OR7E91P, NGDN, SNORA60, FEN1, COPA, CNOT6, LTO1, GRB14, HAUS1, INAVA, MED1, RICTOR, HLA-DPB2, GLYCAM1,
MAPRE1, FNDC3A, SNHG8, HAUS3, CAMTA1, ACOT7, MIR105-2, MIR3064, RAB4B-EGLN2, ATOH1, ABCC3, ERC1, PFDN5, ACOT8, MRPS31, STAT4, PHF8, OR2M3, HEMK1, MIR4804, PLEKHB1, BACH1, SPINT2, NUDT21, LRRC4,
MIR580, RMND5A, CCDC126, FBXO38, SSBP2, SMG5, GNB2, INTS10, PPA2, ENO4, SHC4, GPAT4, SAMSN1, MIR507, ISY1, ACP6, MAPK3, BOK-AS1, DYDC2, PSMA4, POU5F1P4, PARP9, IGFBP7, LINC01600, ATP5F1A,
SLC49A3, PIGY, SLC10A6, DHFR, NXT2, ABHD2, ARIH2OS, PKHD1, KRT14, CCR1, PRECSIT, GMFG, MIR3678, RESF1, CDC123, LOC730159, ENC1, NIT2, NSRP1, GNPDA2, BUD31, CCDC169, MIR1253, CNIH1, SNRPB2,
CXCL2, BIRC2, KCMF1, CDKAL1, ARHGAP10, MPPE1, MIR15B, ELP5, MRPL38, EYA1, COA7, OXNAD1, LOC146513, SKA3, PLEKHF1, COX15, DUSP16, SPCS1, LOC100507387, LOC646938, RSPH6A, CHSY1, ASB16-AS1, EPOP, MIR615,
H2BC15, BTN2A1, INIP, HSF2BP, SNAP47, GAST, NF2, MIR3913-1, ODAM, COL13A1, MIR645, FAM216B, ENTPD3-AS1, PCED1A, MYCL, IDH3G, MPV17, DNAH12, LOC100499194, MTTP, CKS2, ANXA7, PCDH20, COX7C, IFI27,
MIR1252, MRPS7, SNORA3A, HTR5A, GPT2, HILPDA, CLDN2, HINT1, CYP2B7P, OR1L1, SH2B2, OLFML2B, LOC100129361, MIR3122, NAGA, LINC00426, LAMC1, DENND4C, CLK4, LOC100128164, MCTS2, PCDHGC5, FAM32A, MIR301B, FAM107A,
LOC100379224, ELAVL3, RPE, ELK1, LOC286190, RBMS2, DESI2, CTBP2, SERPINB13, C6orf132, SPATA18, IL23A, LARS1, CAV1, PLAU, EIF4E, MIR1229, SNORA9, RAB19, GRB2, EMC1, ING4, HEBP2, SNHG10, CYP46A1,
ABTB1, BOD1L1, C1D, COG1, LMLN, METTL18, CALCOCO1, PAN2, H2BC3, NSUN2, POLD2, HSPB6, FLNB, MIR193B, C1RL, NADSYN1, CEBPE, SOS2, SLC9B2, NCOA7, FKBP15, PCNT, LRRC71, FRRS1L, PPP1R15A,
RIMKLA, FAM229B, MEF2B, ANAPC1, FRAS1, REEP6, BLVRB, MIR4665, AVPR2, ANXA3, ARL16, ALG14, HASPIN, RCAN3, LITAF, ROM1, SAXO6, COL4A5, H3C4, COL25A1, CMKLR1, ABITRAM, MIA2, RPL19P12, SMC2,
SEPTIN7P2, HSD17B3, MAPKAPK5-AS1, RRM2B, SECISBP2, CCP110, RAB33B, FAM111A, RASL11A, ILF2, MIR128-1, AAAS, HOXC11, RPL26L1, DSCR4, PRM2, SPC24, KDM2A, TCIM, LMNB1, PLD6, RCOR3, ABHD17B, INTS4, PLAT,
KDM5C, COG3, ARL2BP, ARHGEF12, MFSD12, SORT1, ANPEP, BOK, CA5B, NARS2, NCOA4, PPTC7, SCN4A, SAC3D1, AP3B1, STAM, MYO19, RPL32P3, RANBP9, PPP1CC, PKP3, SCN4B, NRG4, SHPRH, PLK2,
GOLGA2P5, RTP1, HYOU1, G0S2, CSF2, C10orf88, BLOC1S2, GOSR2, KIR2DL1, NELFA, ARB2BP, ING2, SLC1A3, DSE, PACSIN2, APEH, LIPG, DNAJC9, DCTD, ABHD14A-ACY1, CERS6, KLK10, PRORP, ERN1, DEF6,
MAB21L3, CRK, SP1, SNORD52, RTN3, MAFG, ARHGAP11B, CYFIP1, PCDHA9, GLTPD2, MIEN1, DIRC1, DNA2, MACF1, NDP, NAA16, LAMTOR2, PFKFB1, PRPF18, ADGRG6, GLIS1, GSK3A, LOC100131496, PSMA1, GLIPR1L1,
CIMAP1B, PNN, PEPD, MED7, LMO1, HHEX, SLC25A38, NEU2, KYAT1, B9D1, LYPD1, SMIM10, SLC12A4, CYB5R3, MIR4802, MTR, ACOX2, GOLT1A, AP4E1, SNORD114-1, STAG3L4, EXD1, PDE3B, AIF1L, PCNA,
C2CD5, LOC284788, H2AC8, PARD3B, EFHD1, CMPK1, ADAM28, SDC2, MIR4500HG, RNF20, DEPDC5, CGAS, CHMP4C, SLC38A10, SNORD15B, DCK, ANTKMT, GXYLT2, RHPN1, NPM1, PDK1, DYNLT3, NECAP2, BAZ1B, GZMB,
CCNK, ALKBH4, ELK3, MIR4761, RPL22L1, PPP2R1A, GNA11, MIR3123, SF3B6, NEURL3, RHOB, CHCHD4, DTWD1, COL19A1, AGXT2, LLGL1, IFT122, MIR384, DCAF15, CARMIL1, ACTL7A, MIR4439, BACE2, DCANP1, SPEF2,
ELOVL3, FAR1, IL33, NT5C3B, CISH, SLC35B2, SNORD1C, ELF4, ATP13A3, MPHOSPH6, SLC30A6, CMIP, PRR13, NFKBIE, RAB11FIP3, CD244, FAM86FP, RBIS, KIF25, EXOC3L4, PRKAR2A, DEFB124, EFCAB6, CLEC2D, PLD3,
SESN3, LRRN4CL, PRDM10-DT, MIR1182, SPINK9, ALDH2, EGR1, LCN2, PAQR3, PIGP, NDUFA11, CAHM, POMGNT1, H4C16, LOC100272217, SLC23A1, ARL5B, PHC3, SNX2, MIR133A1, LHFPL6, CYB561D1, NPHS2, GTSF1L, POLR2A,
POLR3GL, SLC2A12, CCNH, RUMY2, CLN5, RWDD2A, PHAX, BMS1P4, SMAD4, ACP1, PMF1, C8orf76, HDAC3, DAGLB, IMMP1L, EFCAB12, FBLIM1, SNORA41, L3MBTL2, SLTM, SLC2A4, SPART-AS1, MIR145, CCL14, SLC39A2,
ATP11C, FAM167B, CAMK4, MTHFS, MIR663A, IDH1, SNORA84, PPL, HOOK1, DDHD2, DIS3, SPRR1A, LHFPL2, LAMB3, SGO1, RPA1, CBY3, MAP2K3, AMPD2, ABL1, GPN1, LOC284632, ALPP, SPOCD1, HGFAC,
ARHGAP26, SLC25A6, CHRNE, LMTK2, KDM5B, SASS6, CLGN, CRY2, ZNRD2, CLEC2A, SCOC, SELENOP, NUCB1, GLTP, ACTRT3, GEMIN4, LOC339529, ARL2, B2M, POLR2I, LRBA, FKBPL, LRRN3, FBXO48, MIR1281,
PRKCI, BLOC1S6, LGALS3, ABCA6, RAET1E, SNORA26, RPS20, S100A12, DPP7, SLC37A3, HOXC4, FGF9, PPFIA3, DENND5A, FOXA3, TOP6BL, CT62, FANCF, HPD, SPINK7, HECTD3, MIR449B, CD300C, PRSS27, ITPRID2,
RSAD1, MDFI, CDS2, CDCP1, IDO1, CCL26, OBI1, ATF7, TMT1B, PARP12, MIR4469, MTRNR2L2, HMCES, RDH12, MSL2, RBM19, NBN, KSR1, BABAM1, SNORD70, FBXO25, ABCG2, RPL27A, H4C8, KAT2B,
MIR4482, OR2T4, SAXO2, CTNNAL1, SNORD21, LRRC61, SPRY4, ALG10, AEBP1, MIR211, H2AC15, MIR545, HSPA1L, KATNAL1, CTDSPL2, DKK1, ARRDC1-AS1, GHRLOS, LHX6, PCNP, C1QTNF7, CA5BP1, ABCA2, KMT2C, FOXJ2,
DYNLL1, LEMD1, DKFZP434J0226, SLITRK3, MACIR, MIR663B, FHIP2A, SHISA5, CELSR2, NUP98, COL9A2, SH2D3A, FIZ1, NOTCH2, FAM111B, CHST15, DIAPH2, GIMAP5, BORCS8-MEF2B, RAB30, ESF1, FOXRED1, SLC66A2, PLCE1, KCTD15,
FLYWCH1, PTPDC1, CBX6, ARHGAP27P1, DCAF6, CROCCP2, H2AZ1, COL20A1, DSC2, RASSF3, SLC38A2, KCTD13, PC, RBM26-AS1, ABHD4, SNRPF, AP1G1, ONECUT2, LIN37, H3C3, SNORD66, LYPD6B, RMI2, SMYD4, MAT2B,
MIR4664, H2AC14, KCTD9, NBPF7P, CFAP276, NBR1, RNF187, RHNO1, CCDC107, NT5C3A, MZT2B, FERMT3, CYP27B1, GABARAPL2, LNX2, PRXL2C, FBXO32, SNORD49B, NFIB, KLC4, CFAP20, SCAMP4, MARK1, PMS1, IRF2,
SNRNP40, MIR4257, CENPA, EML6, LOC100128239, KCTD8, KREMEN1, LINC02908, CAPRIN2, SAMD4B, PAK3, ANGPTL5, SMCHD1, PPWD1, MFAP1, PRRG2, NCOA5, ERBB2, PGBD4, FHAD1, CNNM2, MIR3622A, FAM133B, NDC1, LOC284023,
ATP8B3, HLA-E, HIBADH, LOC727710, KCNV1, BLM, C11orf40, DCUN1D4, CCDC93, RRBP1, GMPR2, FGG, MCM9, MIMS1, MRPL45, HEPHL1, MCM8, RAC1, SLC12A2, MIR3668, ATF7IP2, AQP5, NYAP1, PHTF2, HCRT,
FBL, RAP2B, LEPR, GPATCH11, MIR3191, GINS1, C21orf91, STEAP1, SLC25A51, HLF, MEFV, SLC41A1, SF1, PIN1, EGF, CPLANE2, SLC23A2, MCM6, MCRIP1, ARSK, MIR3928, COMMD9, HOXD12, GPR137B, MAN2C1,
CADM3, SIRAL1, EFR3A, NEDD8, IGFBP3, PLPP1, RPS27A, PNPLA1, ERCC6L2, COG7, RCOR1, GHRHR, IFITM10, R3HDM2, LOC100499484, SLIRP-OT1, MYLK-AS1, LINC00324, PILRA, GOLGB1, MIR1276, PAQR8, IL5RA, PPP1R12C, CCT6A,
CD276, NRP2, HAGHL, KIAA1217, ACBD6, DOCK7, KCNIP3, STC1, IVD, RFPL2, PRRT2, AGO3, CNOT2, RPL26, BDNF-AS, CYSTM1, PPAT, MIR4510, BPTF, RNF130, CXXC4, N4BP2, MRPS5, FPGT, CSGALNACT2,
CBFA2T2, SPINK6, MRRF, CDC42EP1, PLET1, B4GALT4, PA2G4P4, MIR4710, EXOSC1, GLG1, RP9, NISCH, RTL8A, CEP290, SNORD4B, SACK1G, BHLHE40, LOC100507557, LAT2, CECR2, AGXT, APOOL, SLC15A2, MRPL35, SCEL,
FAM76B, ANXA5, OR14C36, MIX23, CDS1, PFKFB2, CTSC, PMAIP1, ST8SIA4, BCKDHA, ALDH4A1, SPI1, RABGAP1, CAB39, DSC3, ELAVL1, SSTR2, ARHGAP19, LTBP3, HIP1, PPARGC1A, CAT, NUP62CL, RHBDD3, SNORD105,
COQ4, LIG4, MELTF, NUP153, MIR4782, COXFA4, FAM199X, FNDC4, HTR3A, SLC25A16, GPR19, CEP126, FBXO21, GMCL2, MRPL53, CPSF4, AHNAK, IP6K2, HOXA1, KANSL3, MRPL33, SCRIB, IL1RN, PLEKHA7, C11orf52,
KCTD21, C7orf25, CPNE8, CGNL1, AVL9, HEPH, SEPHS1, RNF43, SNORD36A, CLU, IBTK, PCGF6, AARS1, ABHD11, CEP55, PRADC1, H2BC7, CIRBP, RPS14, PLEKHA5, RABEP2, SNORA11B, METTL17, KIF27, AMTN,
ADRB2, HPCAL4, CAMKK1, APOLD1, DYRK1B, LOC100129046, SNORD103B, C9orf85, GPX4, SNURF, SNORD93, FBXO24, GUCA1B, LGR4, DARS2, CLUH, RNF26, PLOD2, NCCRP1, FAM204A, SHCBP1, RAI14, GTF3C1, BCDIN3D, MAMDC2,
FAM124B, SMAD9, APPL2, PPP1R2, FAT4, CLYBL, KRT8, PHF19, NACA4P, REPS1, GASK1B, G3BP1, MEMO1, EP400P1, SEPTIN12, MIR4716, SPRED3, FLJ13224, ITGB1, MLF1, HAUS7, RNF139, MIR3651, NDUFAF5, DCUN1D2,
RBM15B, H2AX, GTF2H3, FAM216A, R3HCC1L, HAS2-AS1, LOC286059, ST13, LCN9, EMD, C1QTNF2, CD274, SLC25A42, LINC00242, PSMB11, MAGOH, BUB1B, LRP4, GALNT9, ATP6V0A2, IRF3, HNRNPA3, NOLC1, RGR, PPP1R15B,
SIRT4, DAPK1, KANSL1L, KRT28, SPMIP5, CLDN12, CDK11B, PEX3, DNAJC3, FAM120A, MYO9B, GTF2H1, ANKRD40CL, GPRIN3, DNAJC28, GTPBP10, PRLR, PYROXD2, SNORD12B, OC90, DMXL1, SPP1, ST6GALNAC3, RAD23B, FAM151B,
MR1, MT1E, H2BC12, CANT1, GGPS1, DENND1B, CSK, SRD5A3, IL18, GTPBP2, SFN, LOC728752, PGRMC2, RPSA, ERAL1, FZD2, MMP9, ICA1L, ALG9, SOCS2, GCHFR, RHOD, MAP7D2, ACLY, MIR4435-2,
PYROXD1, SNORD114-8, MIR767, C1orf52, ARPC1B, NDUFA2, MIR3646, GDPGP1, ALDH9A1, CELF1, COX7A2L, ADAT3, PDHA1, PARVA, GRIPAP1, MIR4320, SAMTOR, ATAD2B, MTIF3, ARF4, PNPLA4, MS4A4A, SDCCAG8, GUSBP11, CORIN,
HOXC13, MMP10, DCTN6, LAMP2, CCDC88A, DHX30, SANBR, IER5, SRF, SECTM1, CKAP5, PAK2, C9orf78, GPR161, IRF9, CDK1, RBM46, COQ9, CEP43, AKAP9, C1RL-AS1, MIR3199-2, PNISR, MED10, ATP13A1,
SLC39A1, MIB1, GTF2IRD2, POLI, ACTR1A, PPP2R5A, CGA, NCOA3, COLGALT1, SPATA2L, AKR1C4, GJB5, ETV4, PMCHL1, FBXL5, MYEF2, LARP6, RPL36A-HNRNPH2, LDHB, ALG12, DNAJC14, LRRC8C-DT, C11ORF48, CALU, COX6B2,
HMGCS1, CYP24A1, CFI, MKRN1, CLRN1-AS1, CCDC157, C8G, MATR3, ARSI, GDF15, EARS2, H4C12, LYSMD3, PIP4K2B, SLC36A4, CHAF1A, APEX2, SLFN12, SNORD45A, NECTIN2, C18ORF21, BCO1, SGMS2, IRX5, SMCO1,
LIX1L, COL12A1, ISG20, DUSP29, EIF4A2, MRPL42, NTN4, PEX2, FANCE, CLCN3, RBMS3, SLC26A8, DNAJB8-AS1, MRPL9, CACFD1, PRDX2, SERTAD1, SNAR-G1, OSBPL9, SELENOM, PVALB, HSPBP1, MSH4, MIR146B, GPAM,
CTU1, CRLF1, SLC30A5, LASP1, RAB3GAP2, SLC66A1, FAM3C, SIPA1L3, CHST10, SNORD59A, APLF, MIPEP, KLHDC9, RCBTB1, MEIS2, CAPN6, CCNA2, LINC01816, DYRK1A, KLHL40, AK9, PRIM2, SCARB2, MKNK1, FAM47E,
SMIM14, MTA2, EPB41, BSPRY, CCDC78, H3C11, CYTH2, GOLGA2, PURA, WHRN, SARS2, NOL10, FAM9B, RBM39, MST1P2, RBAK-RBAKDN, PIP5KL1, NPTX2, GTF2F1, MIR4479, PRCC, CLTC, CD247, CLEC12B, GPR153,
IP6K3, SLFN12L, GSTCD, RPPH1, PDCD5, HNRNPU, LOC441666, PANK3, H4C2, ATP6AP1, NMRK1, SNORA75, CIMIP1, LOC283335, NBPF15, LAMTOR1, DZIP3, DDX49, DIMT1, MIR873, BCAS2, ANXA11, POLG2, DENND2C, GPATCH3,
EXT2, SLC47A1, CSDE1, CCDC177, DNAJB9, FIBP, ABCA12, SNORD75, CT55, HUS1, MIR34C, GAL3ST2, NANS, COA5, KCNN4, NHLRC1, MIR92B, GYS1, SIX2, RAB39B, MT1M, MAPK6, RPL17-C18orf32, PSPC1, SNX18,
SEMA4F, SSX5, HDGFL2, MIR506, CNNM4, NFE2L1, ABCC10, SIN3A, RPS27L, PCGF2, LATS1, CEPT1, GAPDHS, FYN, HSPB3, DKFZp451B082, DUSP11, AMN1, MIR4260, SELENOO, MIDN, MC4R, SNRNP27, PARD3, KLF1,
PTPN2, RNASE8, RUNX3, HTRA2, DPH3, RHPN1-AS1, MMP12, KRTAP4-6, SERF2-C15ORF63, MAMLD1, RSU1, DTHD1, BUB3, DNAJA1, SPTBN4, LRP8, BTBD3, MIR502, IL18RAP, BRD1, NR1H4, CCT7, SELENOT, FLCN, RAMP1,
EXOC4, SIKE1, KCNQ1OT1, RAD54B, MATCAP1, DPAGT1, VIRMA, ANO8, SSBP4, SH3BP2, MCU, NSUN6, LOC284648, SPIC, LOC100507053, LCMT1, CFP, ARRDC2, C8orf44, FANCB, ABHD12, GNPDA1, MIR377, OTUD7B, DCLRE1A,
PKNOX1, PROSER3, CLNS1A, NMT2, CABP5, C1orf216, ASPH, PRICKLE1, MIR1293, CABS1, ARMC12, INTS15, MAP3K6, ARSG, MIR3936, MLF2, CRYBG1, MRNIP, PPP3CA, GPAT3, ASB5, SOX4, ANAPC4, CENPF, ANKS1A,
ADCK5, QSOX1, LMO4, EXPH5, PTK2, MIR3173, CEP70, MIRLET7F1, SLC26A1, MAIP1, HNMT, IDI1, KBTBD2, PTPN23, SFTPD, FKBP7, CCDC97, ATP6V0D1, DLD, MIR567, IFT88, PTPN4, DNAJA4, MIR942, IFRD1,
DNPH1, MYL12A, SCARNA20, YJU2B, KDM3A, CAP2, EFEMP1, MMS19, SEC13, B4GALNT2, NT5DC2, DOLPP1, NAA35, PRELID3B, FAM181A, LRRC47, SOCS7, CCDC150, SLC39A10, S1PR4, ANKRD24, OR10A6, IGDCC4, FOXJ3, MIR4309,
IL1RAPL1, SMU1, HRCT1, RAE1, MUC1, MIR155, AP2A2, BAG4, SNORD38A, LPIN2, RNF167, GNPTAB, NFKBIL1, EPS8L1, MPI, GNG2, LYAR, MAGOHB, IGFBP6, DNAJC1, PLEKHN1, CIMAP2, RANBP6, EP400, SEPTIN10

Link: http://www.ncbi.nlm.nih.gov/gene/2353
